# SIX6 (SIX homeobox 6)

Organism: Homo sapiens
Source: ChEA3 tissue library, upper GI
Content: genes co-expressed with the factor in samples of this tissue

Co-expressed genes (300):
RFPL4AP1 BMP15 GUSBP10 AL133247.3 RP11-707M1.9 AP000867.14 SERF1AP1 RP11-31A23.1 RP3-380C13.2 MRPS33P4 FAM47B OR4R3P CTD-3244O18.5 KRTAP22-1 OR2T10 RP11-424E7.5 RP11-467N20.11 RP3-406C18.2 RP11-56P9.6 AC104772.1 RP11-182J1.11 TRMT112P1 IFNA16 AC018892.8 AL050303.12
IGHVIII-47-1 LYZL2 SOCS5P1 KRTAP21-3 OR6Q1 AC087499.8 DUSP29 KRTAP3-4P RP11-817O13.1 TRBV25OR9-2 RP11-803B1.3 CYCSP12 OR4A6P HMGB3P13 AC007064.25 RP11-701P16.3 CTA-415G2.2 RP4-673D20.4 RBPJP2 OR10D5P RP11-317M22.1 GCNT1P2 OR51H2P RP11-702M1.2 RP11-123G9.1
RP11-215C7.3 AARS1P1 RP13-77O11.11 PRELID1P2 CTB-23I7.3 IGLVV-66 MTND3P7 RP1-276J11.3 RP11-102D18.1 RP11-2P2.1 RP11-368E13.1 RP11-510M2.8 OR7G15P TUBB4BP5 MTCO2P31 MTND3P21 AC006548.26 OR11J5P PRELID3BP2 CU104787.1 UBFD1P1 KRTAP11-1 RP11-379P1.4 GHC-602D8.2 OR51AB1P
PRDX3P3 RP11-409O11.3 LL22NC03-84E4.8 RP11-399L7.3 KRTAP19-7 AC006390.4 HPRT1P3 IQCF4P OR1AC1P OR4P1P RAB9BP1 RP11-200A13.3 RP11-432M8.20 RP3-377O6.2 SLC2A13P1 AC006499.6 CTD-3051L14.14 CTD-3093B17.2 RP11-993B23.1 RP4-738P15.4 MTND4LP16 AC009237.4 COX6B1P7 CYCSP8 RP11-386D6.3
OR5M12P OR8J3 OR10J2P RP11-14J16.1 RP11-432L12.1 RP11-242C24.3 RP11-56P9.10 RP11-463C14.1 RP11-278I4.1 CEACAMP9 TRBV3-2 AC068831.12 AC026185.1 CTA-150C2.20 ENPP7P13 RPS28P1 TRAV40 VENTXP5 RP11-54P19.1 IGLV3-24 RP11-960H2.1 TRAJ60 CDY11P LL0XNC01-138C3.2 AC007115.3
HNRNPDP2 RP11-745H7.1 RP4-724P12.1 AC005741.2 AC010525.5 CH507-254M2.6 LL22NC03-23C6.12 LLNLF-191E4.2 MTCO1P35 OR51A2 OR8K4P RP1-138A5.2 RP11-591L14.2 RPL31P13 CRIPTOP2 USP9YP11 OR51L1 AC006133.7 AC016696.1 ARAFP2 BNIP3P7 BTG4P1 CDY18P CHMP1AP1 CST2P1
CTD-2267G17.2 CTD-3073N11.5 DKKL1P1 ELL2P4 GARIN3P1 FEM1AP3 GS1-466O4.2 GS1-466O4.3 HNRNPDLP1 IGKV2OR2-7 IGKV2OR2-7D IGLCOR22-1 IGLV3-7 KRTAP20-1 KRTAP6-2 MAGEA7P MED13P1 MLECP1 MRPL50P1 MRPS5P3 MTCYBP20 MTND2P20 OR1M4P OR2BH1P OR2T29
OR4K4P OR4T1P OR4X7P OR5A2 OR5H15 OR5L2 OR5M10 OR5M5P RBMY3AP RP11-103C3.2 RP11-108F14.1 RP11-13L2.1 RP11-147B8.2 RP11-244B22.7 RP11-281H11.2 RP11-285A15.1 RP11-309H21.4 RP11-338I24.1 RP11-341A22.1 RP11-366N18.2 RP11-405P11.1 RP11-475F14.1 RP11-500G9.1 RP11-575N15.1 RP11-651H2.1
RP11-73B8.3 RP11-74M13.3 RP11-782K4.1 RP11-822P1.1 RP3-393B19.1 RPL30P6 S100A7P3 SNRPEP8 SRGNP1 SS18L2P2 ELOCP9 TRAPPC2P10 TRAPPC2P9 TRAV11 TSPY17P TSPY20P TSPY23P VN1R32P VN1R64P VN1R65P WBP1LP5 WI2-88277B6.1 ZNF646P1 HIGD1AP15 MTND4LP22
AB019438.66 ABC8-43014700C16.1 ABC9-43961700F1.1 ABHD17AP7 ABHD17AP8 AC002486.3 AC004386.3 AC005042.1 AC005609.2 AC006328.1 AC006335.10 AC006335.6 AC006366.3 AC006499.9 AC006989.2 AC007064.29 AC007274.5 AC007322.3 AC007322.5 AC007742.3 AC007967.2 AC008622.1 AC008641.1 AC008984.5 AC009121.1
LINC03052 AC009892.2 AC010086.5 AC010141.1 AC010141.4 AC010141.8 AC010518.2 AC010518.3 AC011380.1 AC012005.2 AC012363.1 AC013269.5 AC016734.1 AC018902.1 AC022210.1 AC023274.4 AC024361.1 AC026449.1 AC027124.3 AC055866.1 AC062016.1 AC069499.1 AC073130.2 AC073987.2 AC074033.1
AC078974.2 AC080002.1 AC083939.1 AC091069.1 AC091304.1 AC092628.3 AC097499.2 AC098784.1 AC103563.6 AC104581.1 AC105009.1 AC107399.1 AC126407.1 AC133104.2 AC137527.2 AC137675.1 AC151960.1 AC226150.3 AE000659.41 AF196972.10 AF228730.5 AKIRIN2P1 AL049872.1 AL135842.1 AL138751.1
